Organism: Caenorhabditis elegans
Source: Alliance of Genome Resources curated wild-type expression

Genes expressed here (5):
- elt-6 (Transcription factor elt-6): (Nematoda Life Stage, in situ reporter) PMID:11532911
- pha-4 (Defective pharyngeal development protein 4): (Nematoda Life Stage, immunohistochemistry) PMID:9649499
- hlh-2 (Helix-loop-helix protein hlh-2): (Nematoda Life Stage, immunohistochemistry) PMID:9187144
- med-1 (GATA-type domain-containing protein): (Nematoda Life Stage, in situ reporter) PMID:11463373
- egl-18 (Putative transcription factor egl-18): (Nematoda Life Stage, in situ reporter) PMID:11532911

Structure: MSaapa
embryonic cell
Identifier: WBbt:0006536
Parent terms: is a embryonic cell
